Set: regulation of the force of heart contraction
Species: Danio rerio
Database: FishEnrichr library Phenotype GeneRIF Predicted zscore
Set type: genes predicted for the term from their co-expression with genes already linked to it

Genes (72):
actc2, aqp8a.1, asb11, avpr1aa, bmp10, brd2a, cav1, ccnd1, cdh5, cmlc1, cxcr4b, dkc1, dlst, dtnba, dusp6, fgf3, flncb, gapdh, gas6, gata4, gata5, gata6, ghrb, gpib, heg1,
hspb11, hspb7, il6st, itga5, jam3b, kank2, kcnh6a, lrrc39, mcamb, mef2ca, msna, msrb3, mustn1b, mylk3, myo18ab, myo1ea, nkx2-5, nppa, nppb, pgk1, popdc2, ppp1r12a, ppp2r3a, pth4, rbm24a,
rnf207b, rock2a, ror2, sele, slc43a1a, smyd1b, sox3, styxl2, tbx20, tbx5a, tgfb2, tgfb3, tmem88a, tnnt2a, trim63a, trpv4, unc45b, vclb, vdac2, vox, vrtn, wnt2ba
